DNA-binding transcription factor activity, RNA polymerase II-specific
Dictyostelium discoideum, Gene Ontology annotations

A DNA-binding transcription factor activity that modulates the transcription of specific gene sets transcribed by RNA polymerase II.

Identifier: GO:0000981
Synonyms: RNA polymerase II transcription factor activity, sequence-specific DNA binding; RNA polymerase II transcription factor activity, sequence-specific transcription regulatory region DNA binding; sequence-specific DNA binding RNA polymerase II transcription factor activity
Parent terms: is a DNA-binding transcription factor activity
Child terms with annotated genes: DNA-binding transcription repressor activity, RNA polymerase II-specific (2); DNA-binding transcription activator activity, RNA polymerase II-specific (1); nuclear receptor activity (1)
Aspect: molecular function
Evidence codes: IBA biological aspect of ancestor; IEA electronic annotation

Genes annotated directly (3):
- srfA (MADS-box transcription factor): enables, IEA; IBA
- srfB (hypothetical protein): enables, IEA; IBA
- hbx2 (homeodomain containing protein): enables, IEA; IBA

Genes annotated directly: enables, IBA (48):
- bzpC (hypothetical protein)
- bzpJ (hypothetical protein)
- bzpL (hypothetical protein)
- DDB_G0267532 (hypothetical protein)
- DDB_G0268506 (hypothetical protein)
- DDB_G0268866 (hypothetical protein)
- DDB_G0269842 (hypothetical protein)
- DDB_G0270046 (hypothetical protein)
- DDB_G0270410 (PHD zinc finger-containing protein)
- DDB_G0270760 (hypothetical protein)
- DDB_G0279243 (hypothetical protein)
- DDB_G0279767 (hypothetical protein)
- DDB_G0279863 (hypothetical protein)
- DDB_G0283201 (hypothetical protein)
- DDB_G0283945 (hypothetical protein)
- DDB_G0284441 (hypothetical protein)
- DDB_G0290073 (hypothetical protein)
- DDB_G0291342 (C2H2-type zinc finger-containing protein)
- DDB_G0291904 (hypothetical protein)
- DDB_G0293590 (NF-X1-type zinc finger-containing protein)
- DDB_G0293846 (hypothetical protein)
- dstA (signal transducer and activator of transcription family protein)
- dstB (signal transducer and activator of transcription family protein)
- dstC (signal transducer and activator of transcription family protein)
- dstD (signal transducer and activator of transcription family protein)
- E2F (transcription factor E2F/dimerisation partner family protein)
- gtaQ (GATA zinc finger domain-containing protein 17)
- gtaT (GATA zinc finger domain-containing protein 20)
- gtaX (GATA zinc finger domain-containing protein 24)
- hbx3 (homeodomain containing protein)
- hbx4 (homeodomain containing protein)
- hbx6 (homeodomain containing protein)
- hbx8 (homeodomain containing protein)
- hbx9 (homeodomain containing protein)
- mybA (myb domain-containing protein)
- mybAA (myb domain-containing protein)
- mybB (myb domain-containing protein)
- mybC (myb transcription factor)
- mybD (myb domain-containing protein)
- mybN (hypothetical protein)
- mybQ (myb domain-containing protein)
- nfyA (hypothetical protein)
- nfyB (hypothetical protein)
- nfyC-1 (hypothetical protein)
- nfyC-2 (hypothetical protein)
- srfC (hypothetical protein)
- srfD (hypothetical protein)
- tfdp2 (transcription factor E2F/dimerisation partner family protein)

Genes annotated directly: enables, IEA (5):
- DDB_G0270590 (fungal transcriptional regulatory protein, N-terminal domain-containing protein)
- DDB_G0274877 (hypothetical protein)
- warA (homeodomain containing protein)
- DDB_G0291348 (fungal transcriptional regulatory protein, N-terminal domain-containing protein)
- hbx10 (homeodomain containing protein)

Further genes annotated to more specific terms (3):
- DDB_G0277543 (CCCH-type zinc finger-containing protein)
- DDB_G0283793 (hypothetical protein)
- DDB_G0290947 (hypothetical protein)
